Organism: Mus musculus
Source: Gene Ontology annotations
Aspect: cellular component
Evidence codes: IBA biological aspect of ancestor; IDA direct assay; IEA electronic annotation

Genes annotated directly (6):
- Sgcd: part of, IDA PMID:12189167; IDA PMID:16524571; IEA; IBA
- Sgce: part of, IDA PMID:19494113; IEA; IBA
- Sgcz: part of, IDA PMID:12189167; IEA; IBA
- Sgcg: part of, IDA PMID:12189167; IDA PMID:16524571; IDA PMID:19494113; IEA; 1 more
- Sgcb: part of, IDA PMID:16524571; IDA PMID:19494113; IEA; IBA
- Sgca: part of, IDA PMID:16524571; IEA; IBA

GO term: sarcoglycan complex
A protein complex formed of four sarcoglycans plus sarcospan; there are six known sarcoglycans: alpha-, beta-, gamma-, delta-, epsilon- and zeta-sarcoglycan; all are N-glycosylated single-pass transmembrane proteins. The sarcoglycan-sarcospan complex is a subcomplex of the dystrophin glycoprotein complex, and is fixed to the dystrophin axis by a lateral association with the dystroglycan complex.
Identifier: GO:0016012
Synonyms: sarcoglycan-sarcospan complex
Parent terms: is a plasma membrane protein complex; part of dystroglycan complex
